Organism: Homo sapiens
Source: Harmonizome dataset Tabula Sapiens Gene-Cell Associations
Set type: cell type
Association: gene-cell type associations by differential expression of gene across cell types
Measurement: gene expression by RNA-seq

Genes (100):
SPOCK3, EYA1, CHST9, RHBDL1, SLC52A1, DLK2, BEND5, NTN1, HMGB3, RASSF9, LAYN, RNF17, CDH26, CXCL6, ADRB1, SLITRK6, ANOS1, ZNF90, PRSS23, SOX2, RYR1, WDR49, VILL, EGFL6, ST6GALNAC1,
LRIG1, VWA2, RASSF6, CELSR1, SVOPL, STIM2, SLC4A8, FAF1, SLC15A2, ITGA2, CACNB4, CYP2W1, PTPRR, CNTN6, CD9, UGT2A1, ARK2C, NPM2, TBX1, ALDH3A2, CYP4X1, SLC16A11, PTPRU, WNT3A, GNAL,
ATP13A4, ASCL2, RMDN2, ALCAM, DGKH, LRIG3, DMRT3, SPMAP2, ILDR1, ARHGEF19, KRT19, PER2, PRKCE, IFT172, NYNRIN, LTC4S, PTPRZ1, EYA2, NTS, RGS17, MSLN, GSTP1, ABCC10, CORO2A, SOX21,
EPAS1, NRG2, EDARADD, ABCA13, ZNF486, AQP3, OTX1, LIMK2, OAT, PRR15, FOXA1, IL33, NEUROD2, VMO1, LAMA5, HS6ST1, NOTCH1, SPDYE16, NHLRC3, CHADL, PAQR7, ANKRD65, DRC11, PLCH2, IFITM10

Gene list: Lung-basal cell
basal cell from lung associated with CL_0000646 (Tabula Sapiens)
